mitophagy (GO:0000423)
Caenorhabditis elegans, WormEnrichr library Coexpression Predicted GO Biological Process 2018

Set type: genes predicted for the term from their co-expression with genes already linked to it

Genes (88):
- lsy-2 (Zinc finger protein lsy-2)
- rnh-1.0 (Ribonuclease H1;ribonuclease H)
- epc-1 (Enhancer of polycomb-like protein)
- srh-235 (Serpentine Receptor, class H)
- bli-5 (Kunitz-type protein bli-5)
- dct-1 (NIP3 homolog)
- srh-104 (Serpentine Receptor, class H)
- zfp-3 (C3H1-type domain-containing protein)
- twk-49 (Potassium channel domain-containing protein)
- srh-236 (Serpentine Receptor, class H)
- rcan-1 (Calcipressin-like protein)
- srh-257 (Serpentine Receptor, class H)
- srh-251 (Serpentine Receptor, class H)
- pros-1 (Homeobox protein prospero homolog 1)
- srh-111 (Serpentine Receptor, class T)
- F54E7.9 (N-terminal methionine N(alpha)-acetyltransferase NatE)
- R09D1.13 (Protein kinase domain-containing protein)
- srh-301 (Serpentine Receptor, class H)
- gcy-34 (Soluble guanylate cyclase gcy-34)
- srh-289 (Serpentine Receptor, class H)
- emre-1 (Essential MCU regulator, mitochondrial)
- let-381 (Forkhead box protein F)
- ldb-1 (LIM domain-binding protein 1;LIM interaction domain-containing protein)
- srh-159 (Serpentine Receptor, class H)
- C17H11.6 (RBR-type E3 ubiquitin transferase)
- epg-7 (Autophagy-related protein 11 C-terminal domain-containing protein)
- srh-67 (Serpentine Receptor, class H)
- lgg-2 (Protein lgg;Protein lgg-2)
- egl-26 (Egg-laying defective protein 26)
- unc-62 (Homeobox protein unc-62)
- arx-3 (Actin-related protein 2/3 complex subunit)
- srh-141 (Serpentine Receptor, class H)
- Y94A7B.11 (Reactive oxygen species modulator 1)
- ceh-20 (Homeobox protein ceh-20)
- wht-1 (ABC transporter ATP-binding protein/permease wht-1)
- ace-3 (Carboxylic ester hydrolase)
- cst-1 (Serine/threonine-protein kinase cst-1 37kDa subunit)
- mgl-1 (G-protein coupled receptors family 3 profile domain-containing protein;putative metabotropic glutamate receptor mgl-1)
- dhcr-7 (7-dehydrocholesterol reductase)
- ags-3 (Activator of G protein signaling;TPR_REGION domain-containing protein;Tetratricopeptide repeat protein 28)
- srh-288 (Serpentine Receptor, class H)
- ZK1053.7 (pseudo)
- nsy-7 (Transcription factor nsy-7)
- sdn-1 (Syndecan;putative syndecan)
- egl-9 (Hypoxia-inducible factor prolyl hydroxylase)
- cwn-2 (Protein Wnt-2)
- gnrr-2 (G-protein coupled receptors family 1 profile domain-containing protein)
- cnc-1 (CaeNaCin (Caenorhabditis bacteriocin))
- lhpp-1 (Phospholysine phosphohistidine inorganic pyrophosphate phosphatase)
- mec-8 (RRM domain-containing protein)
- unc-129 (BMP-like protein unc-129)
- vhl-1 (von Hippel-Lindau tumor suppressor homolog)
- srh-203 (Serpentine Receptor, class H)
- cnc-5 (CaeNaCin (Caenorhabditis bacteriocin))
- dsh-1 (DiSHevelled related)
- epg-9 (Autophagy-related protein 101)
- eat-16 (RGS domain-containing protein;Regulator of G-protein signaling 7)
- let-19 (Mediator of RNA polymerase II transcription subunit 13)
- F36D4.4 (G-protein coupled receptors family 1 profile domain-containing protein)
- srh-112 (Serpentine Receptor, class T)
- C56E6.2 (Ras-related protein Rab-21)
- gldi-4 (ZZ-type domain-containing protein)
- srh-50 (Serpentine Receptor, class H)
- fkb-1 (peptidylprolyl isomerase)
- ksr-1 (Kinase suppressor of Ras A)
- cdc-14 (Tyrosine-protein phosphatase cdc-14)
- srh-122 (Serpentine Receptor, class H)
- sucl-1 (Succinate--CoA ligase)
- srh-187 (Serpentine Receptor, class T)
- mig-2 (Ras-related C3 botulinum toxin substrate 1;Signal recognition particle protein)
- F23C8.13 (PDZ domain-containing protein)
- fox-1 (Sex determination protein fox-1)
- pmk-1 (Mitogen-activated protein kinase pmk-1)
- Y53G8B.1 (maleylacetoacetate isomerase)
- lin-26 (Transcription factor lin-26)
- F18E3.10 (Serpentine Receptor, class H)
- vab-8 (Kinesin-like protein vab-8)
- let-607 (CREB-H transcription factor homolog let-607)
- timp-1 (NTR domain-containing protein)
- F20D6.9 (Histone H2A/H2B/H3 domain-containing protein)
- tig-3 (TGF-beta family profile domain-containing protein)
- C36E6.2 (Nbr1 FW domain-containing protein)
- vha-2 (V-type proton ATPase 16 kDa proteolipid subunit c 3)
- ceh-16 (Homeobox protein engrailed-like ceh-16)
- lin-3 (EGF-like domain-containing protein;Protein lin-3)
- obr-3 (PH domain-containing protein)
- mec-6 (Mechanosensory abnormality protein 6)
- asp-19 (Peptidase A1 domain-containing protein)
